Organism: Homo sapiens
Source: Enrichr library PanglaoDB Augmented 2021
Set type: marker genes of a cell type
Resource: https://panglaodb.se/

Genes (119):
ZIM3, NOL4, CRHR1, CADPS2, CELF4, PCDH8, MAPK8IP2, GAP43, HCN4, CHRNA6, LINGO1, NTN1, ACTL6B, PHF21B, HPCA, GRIK3, CAMKV, TMEM196, ADGRA1, OLFM3, DDC, GABRG2, NXPH1, JPH3, RIMS4,
MAPT, CACNA1B, VSTM2A, KIF5A, TENM1, APLP1, CCDC177, MSI1, CELF3, PAK5, DPYSL5, ADCY1, GRIA2, CTNND2, TH, TTBK1, LRRTM1, NOVA2, ATRNL1, HRH3, CHGA, SRCIN1, SNCB, SLC8A2, KCNB2,
HMGCLL1, PITX3, SULT4A1, CLVS2, CSRNP3, STMN4, BSN, CDH22, TMEM151B, UNC13A, SLITRK1, PHYHIPL, MAPK4, PRR36, CPLX2, SLC18A2, BRSK2, FOXA2, ZDHHC22, NEUROD6, CNTN2, KCNQ2, GDAP1L1, LY6H, LMX1B,
LONRF2, KIF1A, PRKCG, CALY, PTPN5, ADCYAP1R1, TMEM59L, CDK5R2, SYT4, NRXN1, SMAD3, ST8SIA3, STMN2, ASTN1, SCRT1, MYT1, ABCC8, ERC2, CHRNA4, GAD2, TMEM179, SLC18A3, NR4A2, HS6ST3, CASKIN1,
CACNA2D2, SLC17A6, SYT13, KCNJ6, SLC6A3, CHD5, SNAP25, SYP, ZCCHC12, NCAN, RIMBP2, FAXC, LHFPL4, CELF5, SNAP91, KCNC1, CNTFR, ELAVL3, SCN2A

Set: Dopaminergic Neurons
